Organism: Homo sapiens
Source: Harmonizome dataset HPO Gene-Disease Associations
Set type: phenotype
Association: gene-phenotype associations by mapping disease genes to disease phenotypes
Measurement: association by data aggregation

Genes (7):
VIPAS39, VPS33B, PMP22, ATRX, DHCR7, PLA2G6, CHRNG

Gene list: talipes calcaneovalgus
Talipes calcaneovalgus is a flexible foot deformity (as opposed to a rigid congenital vertical talus foot deformity) that can either present as a positional or structural foot deformity depending on severity and/or causality. The axis of calcaneovalgus deformity is in the tibiotalar joint, where the foot is positioned in extreme hyperextension. On inspection, the foot has an up and out appearance, with the dorsal forefoot practically touching the anterior aspect of the ankle and lower leg. (Human Phenotype Ontology, HP_0001884)
Link: http://compbio.charite.de/hpoweb/showterm?id=HP:0001884
